# MP_ABNORMAL_FONTANELLE_MORPHOLOGY

Organism: Mus musculus
Source: MSigDB 2026.2.Mm, Mammalian Phenotype Ontology

any structural anomaly in the membranous interval at the margins of cranial bones in neonates

Members (23):
- Atf4 (activating transcription factor 4)
- Atr (ataxia telangiectasia and Rad3 related)
- Bnc2 (basonuclin zinc finger protein 2)
- Crebbp (CREB binding protein)
- Ctsk (cathepsin K)
- Dlx5 (distal-less homeobox 5)
- Dnmt3b (DNA methyltransferase 3B)
- Hyal2 (hyaluronoglucosaminidase 2)
- Ibsp (integrin binding sialoprotein)
- Itgb1bp1 (integrin beta 1 binding protein 1)
- Lmx1b (LIM homeobox transcription factor 1 beta)
- Mks1 (MKS transition zone complex subunit 1)
- Mmp14 (matrix metallopeptidase 14 (membrane-inserted))
- Msx1 (msh homeobox 1)
- Pmm2 (phosphomannomutase 2)
- Rps6ka3 (ribosomal protein S6 kinase A3)
- Runx2 (runt related transcription factor 2)
- Sh3pxd2b (SH3 and PX domains 2B)
- Sik3 (SIK family kinase 3)
- Tfpi (tissue factor pathway inhibitor)
- Tgfb2 (transforming growth factor, beta 2)
- Thra (thyroid hormone receptor alpha)
- Thrb (thyroid hormone receptor beta)

Exact source: MP:0000084
